Kinase: STK3 (serine/threonine kinase 3)
Species: Homo sapiens
Database: KEA3, Cheng.PPI library
Content: binding partners compiled by Cheng and colleagues

Interacting proteins (39):
PTPN14, RASSF5, MAP1LC3B, SAV1, SULT2A1, MOB1B, ORM2, ZC3H7A, DDAH2, GABARAP, PHAX, FREM1, NRDC, RASSF3, MAP1LC3C, LATS2, RASSF1, RAF1, CNKSR1, HDAC2, RASSF6, GABARAPL1, RASSF2, ATG4B, LATS1,
HSPE1, MOB4, CACYBP, MOB1A, STK4, CASP3, MAP1LC3A, PEX19, EPRS1, RASSF4, GABARAPL2, PLK1, GBP2, CPNE1
